BIOCARTA_EOSINOPHILS_PATHWAY
Homo sapiens, MSigDB 2026.2.Hs, BioCarta pathways

The Role of Eosinophils in the Chemokine Network of Allergy

Members (11):
- CCL11 (C-C motif chemokine ligand 11)
- CCL5 (C-C motif chemokine ligand 5)
- CCR3 (C-C motif chemokine receptor 3)
- CSF2 (colony stimulating factor 2)
- HLA-DRA (major histocompatibility complex, class II, DR alpha)
- HLA-DRB1 (major histocompatibility complex, class II, DR beta 1)
- HLA-DRB3 (major histocompatibility complex, class II, DR beta 3)
- HLA-DRB4 (major histocompatibility complex, class II, DR beta 4)
- HLA-DRB5 (major histocompatibility complex, class II, DR beta 5)
- IL3 (interleukin 3)
- IL5 (interleukin 5)
